Organism: Saccharomyces cerevisiae S288C
Source: Saccharomyces Genome Database phenotype annotations

Genes whose perturbation gives this phenotype (33):
- ACB1 (long-chain fatty acid transporter ACB1): null, homozygous diploid, increased autophagic flux based on an increase in vacuolar processing of GFP-Atg8 in aging cells ove PMID:36510662
- ACC1 (acetyl-CoA carboxylase ACC1): activation, classical genetics PMID:31209110
- ALD6 (aldehyde dehydrogenase (NADP(+)) ALD6): null, classical genetics, nitrogen starvation, >15% increase in vacuolar Pho8Δ60 activity and increased vacuolar processing of GFP-Atg8 in nitrogen PMID:37345792
- ARO7 (chorismate mutase ARO7): null, heterozygous diploid, average induction of autophagy increased by ~20% relative to wt, as defined by processing of GFP-Atg PMID:36468155
- ARO9 (aromatic-amino-acid:2-oxoglutarate transaminase): null, heterozygous diploid, average induction of autophagy increased by ~22% relative to wt, as defined by processing of GFP-Atg PMID:36468155
- ASC1 (40S ribosomal protein RACK1 ASC1): null, classical genetics, nitrogen starvation PMID:22311637
- ASH1 (DNA-binding transcription repressor ASH1): null, classical genetics, Pho8delta60 assay | nitrogen starvation, starvation-induced autophagy was increased relative to wt PMID:29465287
- ATG14 (Atg14p): overexpression, classical genetics, autophagy assayed by delivery of cytoplasmic Pho8p to vacuole PMID:11096087
- BIG1 (Big1p): reduction of function, classical genetics, nitrogen starvation, autophagy flux is increased relative to wt, as defined by processing of GFP-Atg8p after 30 min in ni PMID:39259764; repressible, classical genetics, nutrient rich, autophagy flux is increased relative to wt, as defined by processing of GFP-Atg8p; occurs in nutrien PMID:39259764
- CDC14 (phosphoprotein phosphatase CDC14): overexpression, classical genetics, autophagy monitored by processing of GFP-Atg8p and GFP-Ape1p PMID:29694832
- CLB4 (B-type cyclin CLB4): null, classical genetics, glucose-rich, increase in the induction of autophagy relative to wt where it is suppressed under nutrient-rich con PMID:31853970
- DHH1 (DExD/H-box ATP-dependent RNA helicase DHH1): null, classical genetics, YPD, increased autophagy activity in rich media based on vacuolar processing of GFP-Atg8 PMID:30973873
- GTR1 (Rag GTPase GTR1): reduction of function, classical genetics, nitrogen starvation, increased induction of autophagy under both nitrogen starvation and nutrient-rich conditions PMID:25046117; reduction of function, classical genetics, inactive GDP-bound mutant displays increased autophagy in normal medium; measured by cleavage of GFP PMID:35158208; reduction of function, classical genetics, nitrogen starvation, inactive GDP-bound mutant displays increased autophagy in nitrogen starvation medium relative to wt; PMID:35158208
- IRE1 (bifunctional endoribonuclease/protein kinase IRE1): null, classical genetics, induction of autophagy is increased by relative to wt, as defined by the processing of GFP-Atg8p aft PMID:36757110
- KSP1 (putative serine/threonine protein kinase KSP1): null, classical genetics, nitrogen starvation, autophagy assayed by delivery of cytoplasmic Pho8p to vacuole or by processing of GFP-Atg8; phenotyp PMID:22447937
- NET1 (Net1p): conditional, classical genetics, elevated temperature (37°C), autophagy monitored by processing of GFP-Atg8p PMID:29694832
- PHO85 (cyclin-dependent serine/threonine-protein kinase PHO85): null, classical genetics, synthetic complete medium (transition from exponential to st, autophagy assayed by delivery of cytoplasmic Pho8p to vacuole PMID:11486014
- PHO91 (Pho91p): null, classical genetics, phosphate starvation, autophagy increased under phosphate starvation but not nitrogen starvation; autophagy measured by pr PMID:28013049
- PIL1 (lipid-binding protein PIL1): overexpression, classical genetics, nitrogen starvation, significant increase in bulk autophagy based on vacuolar delivery and processing of GFP-Atg8 to gene PMID:36162502
- PMR1 (Ca(2+)/Mn(2+)-transporting P-type ATPase PMR1): null, classical genetics, nitrogen starvation, vacuolar processing of GFP-Atg8 is upregulated in amino acid starved cells, indicating an opposing r PMID:37349354
- PMT1 (dolichyl-phosphate-mannose-protein mannosyltransferase PMT1): null, classical genetics, significant increase in both the vacuolar delivery and processing of GFP-Atg8 to generate free GFP u PMID:38258560; null, classical genetics, nitrogen starvation, further increase in the processing of vacuolar GFP-Atg8 to generate free GFP in starvation-induced a PMID:38258560
- RAS2 (Ras family GTPase RAS2): dominant negative, classical genetics, induction of GAL1-RAS2ala22 results in slower growth, followed by an unbudded cell growth arrest fol PMID:15016820
- RPD3 (histone deacetylase RPD3): null, classical genetics, nitrogen starvation PMID:22539722
- RPH1 (Rph1p): null, classical genetics, nitrogen starvation, rapid and elevated levels of autophagic induction at early time points (1 hour) PMID:25660547
- SPT4 (transcription elongation factor SPT4): null, classical genetics PMID:31462158
- STB5 (Stb5p): null, classical genetics, nitrogen starvation, >15% increase in vacuolar Pho8Δ60 activity in nitrogen-starved cells (~10% increase under basal cond PMID:37345792
- STE3 (Ste3p): null, homozygous diploid, increase autophagic flux based on an increase in vacuolar processing of GFP-Atg8 in aging cells over PMID:36510662
- TRP5 (tryptophan synthase TRP5): null, heterozygous diploid, average induction of autophagy increased by ~21% relative to wt, as defined by processing of GFP-Atg PMID:36468155
- TYR1 (prephenate dehydrogenase (NADP(+))): null, heterozygous diploid, average induction of autophagy increased by ~19% relative wt, as defined by processing of GFP-Atg8p PMID:36468155
- XRN1 (chromatin-binding exonuclease XRN1): null, classical genetics, prApe1 processing assay | nitrogen starvation, starvation-induced autophagy markedly increased PMID:29465287; null, classical genetics, Pho8delta60 assay | nitrogen starvation, starvation-induced autophagy increased by ~20%; similar results obtained with assays based on GFP-At PMID:29465287
- YMR315W (uncharacterized protein): null, classical genetics, nitrogen starvation, >20% increase in vacuolar Pho8Δ60 activity in nitrogen-starved cells relative to wt PMID:37345792
- YOP1 (Yop1p): null, classical genetics, nitrogen starvation + 1 mM PMSF, autophagy assayed by delivery of cytoplasmic GFP to vacuole PMID:19151132
- ZWF1 (glucose-6-phosphate dehydrogenase): null, classical genetics, nitrogen starvation, >15% increase in vacuolar Pho8Δ60 activity in nitrogen-starved cells relative to wt PMID:37345792

Further genes annotated to more specific terms (2):
- PTC1 (type 2C protein phosphatase PTC1)
- TMA19 (Tma19p)

Phenotype: autophagy: increased
The delivery and degradation of autophagy markers to the vacuole via the autophagic pathway.
Child terms with annotated genes: autophagy: increased (sirolimus) (2); autophagy: increased (hydrogen peroxide) (1)
